Organism: Homo sapiens
Source: Harmonizome dataset Pathway Commons Protein-Protein Interactions
Set type: interacting protein
Association: protein-protein associations from low-throughput or high-throughput protein-protein interaction data
Measurement: association by data aggregation

Genes (166):
PSMC4, HNRNPF, STIP1, DDX3X, STUB1, PTBP1, IL12A, CTNNA1, RPS18, VCP, GUCY1B1, RAC1, HSPD1, QPCTL, PSMD3, PSMC5, SPSB4, PSMD8, UCHL5, PSMA2, SSR4, PSMD13, UBC, HSPB1, KRT18,
CTNNB1, ALDH1A1, HNRNPA1, GUCY1A2, ALDH3B1, PSMA5, PSMB7, CCT6A, KRT8, PTGES3, KRT81, CUL5, PSMD2, IL12RB2, TRIM21, CCT2, PSMC6, DNAJA2, IL12RB1, RAC2, PARP4, CCT5, JAK2, SSBP1, CALU,
ICAM1, LGALS3BP, YWHAG, PPP6C, NHERF1, SERPINE1, GUCY1B2, PSMD11, RPS27A, HSPA6, FASN, PSMA4, SQOR, SPSB1, CCT7, SLC25A5, PSMC3, MYCBP2, NME2, EMD, SLC3A2, NAP1L1, PSMD4, YWHAE, HSPA4,
PRKDC, TNFAIP2, FBXO45, CAD, CCT3, YWHAZ, RPL5, PEX5, IL12B, CCT4, PSMA7, RPS17, ACTN4, HSPA5, TUBB6, ELOC, HERC1, SKP1, SLC25A3, STRAP, RUVBL2, RPS4X, SNRPD3, GUCY1A1, HACD3,
CLNS1A, PSMD6, SMN2, PSMD7, PSMA6, PPP2R1A, AGR2, DNAJC7, SRC, PLEC, YWHAQ, HUWE1, RPL23, RPL31, ELOB, ATP2A2, CAV1, RPL7, XRCC5, SNRPB, CDIPT, ASPH, KPNB1, ZSWIM8, AKR1B10,
HSPA2, CCT8, AIFM1, TCP1, RPS3, PSMC1, PRKG1, DNAJA3, DNAJA1, PCBP2, PSMA3, PSMD12, BAG2, PCBP1, HSPA9, ADRM1, PSMC2, MAPK3, DICER1, SLC7A5, HSP90AB1, PSMA1, FAT1, HSP90AA1, YBX1,
HKDC1, NPM1, TIMM50, ACTB, SPSB2, TYK2, PPM1B, CALM1, HSPH1, PSMD14, C1QBP, COPRS, RCN2, RCN1, RPS3A, RNF7

Gene set: NOS2
nitric oxide synthase 2, inducible. Nitric oxide is a reactive free radical which acts as a biologic mediator in several processes, including neurotransmission and antimicrobial and antitumoral activities. This gene encodes a nitric oxide synthase which is expressed in liver and is inducible by a combination of lipopolysaccharide and certain cytokines. Three related pseudogenes are located within the Smith-Magenis syndrome region on chromosome 17. [provided by RefSeq, Jul 2008] (NCBI Entrez Gene Database, 4843)
Link: http://www.ncbi.nlm.nih.gov/gene/4843
